SF172
Homo sapiens, Harmonizome dataset CCLE Cell Line Gene Expression Profiles

cell line derived from central nervous system (Cancer Cell Line Encyclopedia)

Set type: cell line
Association: gene-cell line associations by differential expression of gene across cell lines
Measurement: gene expression by microarray

High expression (428):
NIT2, BPIFA3, SCO1, NT5DC4, LHX5, C3orf38, ZNF114, MORN3, SPECC1, KCNG2, PSMB5, FLII, SYT14, TGM2, GPATCH3, LOC171391, FAM99B, PEMT, MARCHF10, DHRS7B, ELAC2, SLC6A11, TMEM11, EPN2, MT4,
LINC00347, RANBP1, GRWD1, ZSWIM7, SHMT1, LYZL4, MRPL43, CT62, SSC4D, TMEM102, TMEM14B, HSP90AB1, PRR30, MAP2K4, GID4, OPRD1, SLX9, AVPR1B, C22orf31, CNIH1, ZNF280B, NME6, M6PR, PDE6A, CDKN2A-AS1,
POLR1C, MATN4, DAD1, BCL2L12, LENG1, LMX1B, TJAP1, KLK14, AKAP10, CDX4, MIEF2, CALM2, ZNF696, SLC6A5, TMED1, TRMT2A, PIGL, FOXL2, GCGR, PSMB1, PCDHA10, LEMD2, EBP, CIITA, PPIL2,
ABL2, COPS3, EMG1, TRAF2, LLGL1, ZNF654, MAP2K3, DYNLL1, KHDC3L, ZNF624, CTDNEP1, KDF1, CHMP2B, ATP6V1E1, BORA, PRLH, ZNF707, FGF8, TFAM, LOC100128374, CDC5L, NSFL1C, ANKRD1, MMP9, KAT14,
ABCC13, IZUMO1, CIMAP1A, MAP3K10, SDF2L1, LOC100505515, MED22, CAPN11, ARHGAP10, COTL1, LPAR2, BORCS6, RBPJL, LGALS8-AS1, H3-4, CGRRF1, ISY1, POM121L2, NSUN2, CXCR1, DRG2, CRCT1, ASAP1, TVP23C, NEURL1,
HSD17B14, B4GALNT1, C22orf23, PGP, TREX2, ADAD2, NCOR1, ALKBH5, NSUN3, OR2C1, ZNF507, PLCH2, DLK2, ADORA2B, RRP36, SYT15, NEURL4, SERPINF2, FDPS, OVOL3, HIGD1B, CFAP100, PKD1L2, SENP3, TRIM17,
CST8, AQP7, MED15, EVI5L, WDR5, MARVELD3, ASAP1-IT1, MRPS10, CENPA, HAPLN2, EXOC3L1, OR8D1, CMSS1, CIMAP1D, OXER1, CRYGA, RBP3, PTCH2, LOC100506446, LOC145694, PRSS36, MROH6, KPNB1, FITM2, RTEL1,
PSMA7, PRPF31, ZP4, TRIP11, GAL3ST3, NUDC, HRC, USP22, TMEM239, PSMA3, ITPA, PYM1, CYP2A7, C1orf35, ACSL3, DNAAF8, ZACN, RAB15, FOXN4, SPR, TMED8, SRSF9, S1PR1, RNF151, THAP7-AS1,
TMEM225, SNX8, SPRN, CDCA3, TPD52L2, MME, UBE2C, SLC3A2, CHCHD2, TMIE, ZNF622, PSMD13, FGF14-IT1, DACT2, PCNX4, ZSCAN1, NYX, HSPA12B, LRRC3, ANO6, MIR1-1HG, SYNDIG1L, C3orf36, POP4, TPSG1,
MAD2L1BP, PFDN1, TNFSF12, TBC1D12, PIGU, SLC44A2, B3GNT3, TRIM11, DRC5, SLC20A1, MNAT1, GFER, COL19A1, PSMB6, LAMC2, PHOSPHO1, LIMA1, APC2, IGFALS, APLN, SMCR8, LRATD2, GPR135, ACSS2, ADRM1,
UROC1, DCUN1D3, EPO, TFG, POU5F2, SRMS, PNMA8B, CHURC1, ZNF18, GIPR, CCNE1, GRID2, HS3ST2, C20orf144, TOMM6, ALKBH3, POLR1A, CREG2, CABP2, B9D1, ZNF74, OPRL1, MRPS34, GJB3, NTSR1,
CEACAM1, FLCN, SSNA1, MRPS18A, OLR1, MGAT5B, PSMC3, ARMC5, LOC100130987, AIFM3, FAM241B, ZDHHC12, SLC36A1, SLC39A4, NSUN6, FUT8, WFIKKN1, VPS28, THAP7, DCLRE1A, A4GALT, RNFT2, SLC1A6, CTNNAL1, RASGEF1C,
RNF13, HGFAC, IGLV3-10, B3GNT6, HBM, AARS2, RBBP8NL, IGHV3-7, C22orf46P, LOC100507391, PNKP, CCDC63, PTGER1, DKKL1, SLC35H1, POMT2, EXOC3L4, CLEC12B, CRKL, ABCC10, MRGPRG-AS1, CALHM3, HMOX2, COMT, PORCN,
PIGQ, PUS7L, SPMAP2, LACTB, LOC100127974, CCL13, NFKBIE, MAPK8IP3, PPP1R1C, ZNF524, ISM2, LINC01547, TSSC4, CSF2RA, TSSK6, OIP5, PGBD3, KCNK4, EIF4G1, MED9, PCDHAC1, TMEM106C, RASAL2, PSPN, ODF4,
ZFTRAF1, CUL9, KIFC3, ATP5PB, SLC35F6, BCAN, TRIML2, MPDU1, CPNE6, UBE2M, TTLL2, USP14, PPARG, RHBDD3, KCNK16, OBP2A, DIO3, IGLON5, TTC19, SUN5, PLK5, SLC39A1, CRYBA4, AOC4P, CHTF18,
GRHL2, PIP4K2C, MRPL52, LOC100652999, EBI3, TMEM127, DNAJB6, BYSL, TMEM151A, RHOT2, SLC2A6, PCDHGC4, EVX1, ZBTB25, ASPDH, ARVCF, NEU1, PEX6, HDHD5-AS1, NPR1, UBAC2, DSCR10, KLHDC4, SLC26A1, PDCD1,
LRRC45, GXYLT1, ZNF335, CHRNB1, MRGBP, PSMB7, CEP55, SET, IGHV3-73, LTB4R2, RBP7, GRIN1, VWA1, MRPL27, ODAPH, PRDM12, ADAM7, ARHGEF16, EPHA2, PAQR7, SMUG1, TMEM40, MRPL55, ZSWIM3, FAM181A,
RTCA, PTTG1IP, GALR3

Low expression (281):
RRP8, DENND6A, MLLT6, MAN2B1, RNF41, ETFRF1, IKBKB, SHISA6, PHYHIPL, POLB, LOC643072, F2RL2, TRAV6, TMEM272, PIN4, SERPINA12, MYCL, PLCD1, RPP14, C4orf17, LINC00619, PDHB, VAMP2, TRAV26-2, ADGRA2,
BPIFA4P, FNTA, RNF170, SIK3, ZNF717, SLC34A2, TRIM69, KEAP1, GPR171, SMIM19, DNAH12, GABRR1, PRXL2B, SKP1, CCDC66, USP28, R3HDM2, TAF1L, SDHAF4, BBLN, PHF12, CFHR5, KAT6A, KCNJ13, PLAA,
LOC400620, ALDH6A1, UGT1A6, SNORC, GOLGA7, EMCN, PSG11, SCGB3A2, THTPA, MALRD1, CYB5R3, EPHX1, SLC14A2, FAM182B, AP3M2, IL12B, CCDC146, PDK3, ANKRD7, TSC2, MS4A1, LVRN, PABIR3, RFX6, ZNF385A,
SH3PXD2B, LAX1, GORASP2, HOOK3, MECP2, LINC00520, C17orf67, KLHL9, EMX2OS, ZNF792, FKBP7, ADAM21, CAAP1, LYSMD1, CTSK, FBXO15, C2orf42, MYL5, MNT, NOX1, LARP1, GALC, SHKBP1, ZFP2, PRSS3,
HTR2C, TMEM232, ADAMTS9-AS2, FNDC9, DNAI7, GATAD2B, MLXIP, TTC39B, KDM5C, PRKCSH, C9orf72, DCAF12, TRIM48, KDM4B, AP2M1, ID2, RIC1, IFT74, MMP8, PHOSPHO2, CCDC170, GALNT15, LOC100506122, SLC3A1, TRIM52,
PEX14, APPL1, CNOT4, LIN28A, LOC100130700, FBXW11, SMARCE1, HECTD3, ITM2A, KLHDC10, LRRC8C, MDH1B, ENPP2, AOC2, BTBD2, UBE2D2, CIMIP4, ZNF620, ITPR2, BSG, DNAJB8-AS1, PMCHL1, HSPB6, STRN4, ZNF93,
JUND, SLAMF6, FBXW4P1, FARP2, CD160, SLCO1C1, ENKUR, SMAP2, OR1D2, CD48, C17orf100, OR51I2, DMRT1, ZNF781, IQCK, CHIC1, BUD13, FREM2, OOSP2, SWT1, RAB11FIP3, ASB14, KLHL26, RBL2, CHMP1B,
FLJ32790, TYRP1, AMPH, VDAC3, PER2, ZNF418, PCGF1, GASK1A, MPEG1, NOP14-AS1, WDR25, ARNT, WNK3, CCNA1, CLIC2, ATP10A, LOC100507424, LOC100130856, EPS15L1, LDB2, TAF6, CROCCP3, TMEM74, DBIL5P2, UBXN11,
EFCAB7, H3-3B, LYRM7, FRY-AS1, DDX42, RAB39A, DZANK1, DHRS11, NELL2, CD226, SBSPON, CLDN17, ATPAF1, ZNF557, PLPPR4, MAU2, DYNC1I1, AXIN1, YPEL3, HCG22, IFI27L1, STX5, MAZ, IL1RAPL2, DCAF10,
MAP7D2, TASOR2, SLC4A1, ATXN10, UBA1, ZNF580, BTF3L4, APPL2, GRIP1, FRG2C, FAM222B, GNA13, IFT70A, LMNTD1, TANK, KLHDC1, KRTAP4-1, URB1, GNG13, DTWD2, TMEM42, SCCPDH, MGC16275, CFAP57, POPDC1,
MTURN, SYTL5, TCTN2, TEX56P, ANKRA2, ZNF155, ADGRG4, VEZF1, ZKSCAN1, PARS2, FOLR2, ZNF253, IGSF10, MAP10, SLC35A4, SNAPC3, ADGRL3, UNC79, SGPP2, ZNF117, IFT81, THAP1, DNAL1, DNAJB7, ZNF875,
PPM1D, KANSL1-AS1, LOC100507201, ING3, NYNRIN, DYNLT2
